lateral ventricle development
Rattus norvegicus, Gene Ontology annotations

The process whose specific outcome is the progression of the lateral ventricles over time, from the formation to the mature structure. The two lateral ventricles are a cavity in each of the cerebral hemispheres derived from the cavity of the embryonic neural tube. They are separated from each other by the septum pellucidum, and each communicates with the third ventricle by the foramen of Monro, through which also the choroid plexuses of the lateral ventricles become continuous with that of the third ventricle.

Identifier: GO:0021670
Parent terms: is a animal gross anatomical part developmental process; part of telencephalon development; part of ventricular system development
Aspect: biological process
Evidence codes: IEA electronic annotation; IEP expression pattern; ISO sequence orthology; ISS sequence or structural similarity

Genes annotated directly (6):
- Aqp1 (aquaporin 1): involved in, IEP PMID:16133142; IEA; ISO
- Kdm2b (lysine demethylase 2B): involved in, ISO
- Nfix (nuclear factor I X): acts upstream of or within, ISO | involved in, ISO
- Numb (NUMB, endocytic adaptor protein): involved in, ISO
- Numbl (NUMB-like, endocytic adaptor protein): involved in, ISS; IEA; ISO
- Uchl5 (ubiquitin C-terminal hydrolase L5): involved in, ISO

Genes annotated directly: acts upstream of or within, ISO (8):
Atp1b2 Dbi Dnah5 Dpcd Myh10 Pax5 Rpgrip1l Tsku
